Organism: Homo sapiens
Source: miEAA, miRTarBase mature

microRNAs (8):
hsa-miR-3924, hsa-miR-33a-5p, hsa-miR-550a-3p, hsa-miR-3529-3p, hsa-miR-200c-5p, hsa-miR-302a-5p, hsa-miR-3121-3p, hsa-let-7c-3p

microRNA set: CMIP
